# regulation of glutamate receptor signaling pathway

Organism: Rattus norvegicus
Source: Gene Ontology annotations
Aspect: biological process
Evidence codes: IBA biological aspect of ancestor; IEA electronic annotation; ISO sequence orthology; ISS sequence or structural similarity

Any process that modulates the frequency, rate or extent of glutamate receptor signaling pathway.

Genes annotated directly (3):
- Frrs1l (ferric-chelate reductase 1-like): involved in, IEA; ISS; IBA; ISO
- Fyn (FYN proto-oncogene, Src family tyrosine kinase): involved in, IEA; ISO
- Prnp (prion protein): involved in, IBA; IEA; ISO

Further genes annotated to more specific terms (14):
Adrb2 Necab2 Cx3cl1 Ephb2 Grip1 Shank3 Ccr2 Folh1 Nlgn3 Ifng Ccl2 Pick1 Unc13a Ifngr2

Identifier: GO:1900449
Synonyms: regulation of glutamate signaling pathway; regulation of glutamate signalling pathway
Parent terms: is a regulation of signal transduction
Regulates: regulates glutamate receptor signaling pathway
Child terms with annotated genes: regulation of kainate selective glutamate receptor signaling pathway (2); negative regulation of glutamate receptor signaling pathway (2); positive regulation of glutamate receptor signaling pathway (12)
